antigen processing and presentation of exogenous peptide antigen via MHC class I, TAP-dependent
Homo sapiens, Gene Ontology annotations

The process in which an antigen-presenting cell expresses a peptide antigen of exogenous origin on its cell surface in association with an MHC class I protein complex following intracellular transport via a TAP (transporter associated with antigen processing) pathway. The peptide is typically a fragment of a larger exogenous protein which has been degraded within the cell and is dependent on TAP transport from the cytosol to ER for association with the MHC class I molecule. Class I here refers to classical class I molecules.

Identifier: GO:0002479
Synonyms: exogenous peptide antigen processing and presentation via MHC class I, TAP-dependent; TAP-dependent antigen processing and presentation of exogenous peptide antigen via MHC class I; TAP-dependent exogenous peptide antigen processing and presentation via MHC class I
Parent terms: is a antigen processing and presentation of exogenous peptide antigen via MHC class I
Aspect: biological process
Evidence codes: TAS traceable author statement

Genes annotated directly (2):
- IKBKB (inhibitor of nuclear factor kappa B kinase subunit beta): involved in, TAS
- PSMB10 (proteasome 20S subunit beta 10): involved in, TAS
